# ZNF785 (zinc finger protein 785)

Organism: Homo sapiens
Source: ChEA3 tissue library, circulatory
Content: genes co-expressed with the factor in samples of this tissue

Co-expressed genes (300):
RPL32P3, ZNF8, PCDHGB6, ZNF70, ZNF713, MAVS, TAF8, SH3BP2, TRIM13, FOXP1, RREB1, ZNF486, RILPL1, FBXL20, LRRC57, EXOSC6, XPNPEP3, RP1-283E3.4, PEX26, TNRC6B, CROCCP3, ZKSCAN3, RFTN2, DBP, GATAD2B,
ZNF660, ZNF587, LRRC74B, ABRAXAS1, SUZ12P1, ELK4, CHST12, PLEKHA3, MBTD1, ARSG, ZBTB8A, TTC28, MIDEAS, C15orf40, CLN8, STAG3L3, USP49, CAPS, RPS6KA5, PCMTD1, DCAF16, C2orf68, FAM221A, R3HDM2, RO60,
SCAND2P, RUNX1T1, NFIB, ZNF652, RC3H1, PGBD4, NCOA1, PHYKPL, EPM2AIP1, ZNF43, ETNK1, NFATC3, GPR85, MRI1, ZNF665, TCEANC2, AP4S1, ZNF677, OPA3, GAB3, ZNF383, AC156455.2, METTL21A, RP11-111M22.2, THAP5,
ZNF493, ZNF250, ZNF490, GFOD1, MED28, ZNF718, SCIN, ZNF382, MDM4, RPP14, BKGD, EML6, TRAPPC2, ZNF234, GTF2IP12, METTL2B, CYP4F8, ARIH1, DBT, ST3GAL2, ZNF431, PCDHB13, NANOG, KLHL33, TRIM38,
KCNA7, SAG, TMEM170A, ZNF527, TRIM73, PIAS2, FAM227A, SRGAP2B, ERCC4, RP11-307A17.2, SEC14L6, KRABD5, TOGARAM2, SNX22, NOS1, ZNF566, NPFFR1, GPALPP1, ST8SIA4, PTCHD1, CCNI, CA5A, STAG3L2, MOBP, ATRX,
NUDT3, ZNF891, BRD4, RNF152, MAS1, TMEM106A, ZNF345, GPR83, SFXN2, ZNF557, NCALD, TCEANC, ANKS4B, PROSER3, ZNF286B, JMJD7-PLA2G4B, P2RX5-TAX1BP3, ZNF556, RAB33B, FMNL3, FRRS1L, ZNF969P, ACSF3, DIP2A, NFIC,
KBTBD6, CES4A, MYO18A, ZNF101, ESR2, TULP4, EMSY, AAK1, ZNF674, CHRNA7, PAPOLG, KCNJ15, ATP6V0A2, UQCRHL, VENTX, AP003068.18, RSKR, TVP23A, TMC4, SEPTIN14, NEDD9, ABHD18, HINFP, KANSL1, RP11-10O17.1,
ZFP14, SLC27A5, UPB1, EPB41L4A, CARF, ZNF835, ZNF506, MLLT3, NCMAP, DNMT3A, LILRA2, SMYD4, YIPF4, LRIG2, CIPC, TLK1, SLC35E3, C5AR2, STXBP4, ZNF791, OPRD1, SLC4A5, KIR3DX1, ZNF121, TMEM150C,
ZNF626, EYA3, SYNJ2BP, ARK2C, PLXDC1, RP11-722G7.1, AGO3, ZNF273, CFAP92, MORC2, POLR2J3, MSI2, L3MBTL1, ICOSLG, MEIOC, ZNF774, SCRG1, COX18, ZNF738, PPM1D, FBXO27, SATB1, DMAC2L, GPLD1, ZKSCAN1,
TMEM266, TSPAN19, NUGGC, GTF2IRD2, NLK, FOXP2, PLA2G4D, SNX27, MCF2L2, RAD54L2, DGKE, CD37, ZNF254, CYP3A5, MYO15A, C4orf36, ACVR2B, TFAP4, ZNF765, CHDH, STRN3, CNKSR3, C12orf76, INTS3, VHL,
PELI2, PLEKHA1, TLCD2, MCM9, RFX3, ZNF662, DUSP19, CCR4, ZNF440, ATXN3, MYCBPAP, SLC24A4, STAG3L5P, ZNF570, NRDE2, AC010287.1, CA5B, HDAC4, MMACHC, LINC02210, ALG14, E2F5, RFFL, AC008132.13, ADAM17,
HYCC2, STOM, LCN15, AEBP2, ZNF445, RP11-597D13.7, CSF2RA, ETV6, RNF122, HLA-DQA1, MAST4, RP11-586D19.1, DNAL1, CYB5R5, PSG2, ZNF568, HYKK, ZNF302, IRGQ, ZBTB8B, ZNF555, RHD, B3GNT7, QKI, C12orf60
